Protein C inhibitor-thrombin complex
Homo sapiens, Harmonizome dataset COMPARTMENTS Text-mining Protein Localization Evidence Scores 2025

A heterodimeric protein complex that contains protein C inhibitor (SERPINA5) and thrombin (F2); formation of the complex inhibits the serine protease activity of thrombin. (Gene Ontology, GO_0036028)

Link: http://amigo.geneontology.org/amigo/term/GO:0036028
Set type: cellular component
Association: protein-cellular component associations from automated text-mining of biomedical literature
Measurement: association by text-mining

Genes (22):
- SERPINA5 (serpin family A member 5)
- SERPIND1 (serpin family D member 1)
- THBD (thrombomodulin)
- SERPINA4 (serpin family A member 4)
- KLK14 (kallikrein related peptidase 14)
- SERPINA10 (serpin family A member 10)
- VTN (vitronectin)
- P2RY12 (purinergic receptor P2Y12)
- DPP8 (dipeptidyl peptidase 8)
- MRC2 (mannose receptor C-type 2)
- SERPINA12 (serpin family A member 12)
- ELANE (elastase, neutrophil expressed)
- TFDP3 (transcription factor Dp family member 3)
- KLK15 (kallikrein related peptidase 15)
- KLK6 (kallikrein related peptidase 6)
- KLKB1 (kallikrein B1)
- FAM110A (family with sequence similarity 110 member A)
- SERPINE2 (serpin family E member 2)
- SUMO2 (small ubiquitin like modifier 2)
- CCL2 (C-C motif chemokine ligand 2)
- PSMD5 (proteasome 26S subunit, non-ATPase 5)
- SERPINA1 (serpin family A member 1)
